Gene set: PPFIA1
Species: Homo sapiens
Database: Harmonizome dataset NURSA Protein-Protein Interactions
Description: protein tyrosine phosphatase, receptor type, f polypeptide (PTPRF), interacting protein (liprin), alpha 1. The protein encoded by this gene is a member of the LAR protein-tyrosine phosphatase-interacting protein (liprin) family. Liprins interact with members of LAR family of transmembrane protein tyrosine phosphatases, which are known to be important for axon guidance and mammary gland development. This protein binds to the intracellular membrane-distal phosphatase domain of tyrosine phosphatase LAR, and appears to localize LAR to cell focal adhesions. This interaction may regulate the disassembly of focal adhesion and thus help orchestrate cell-matrix interactions. Alternatively spliced transcript variants encoding distinct isoforms have been described. [provided by RefSeq, Jul 2008] (NCBI Entrez Gene Database, 8500)
Link: http://www.ncbi.nlm.nih.gov/gene/8500
Set type: interacting protein
Association: protein-protein associations by co-occurrence of proteins in complexes recovered using IP-MS
Measurement: protein complex by immuno-precipitation followed by mass spectrometry

Genes (3):
PPFIA2, PPFIA3, PPP2R1A
